Organism: Homo sapiens
Source: Harmonizome dataset GeneRIF Biological Term Annotations
Set type: biological term
Association: gene-biological term associations from literature-supported statements describing functions of genes
Measurement: association by literature curation

Genes (82):
SRSF1, NOD2, BSG, HOXB13, WT1, MYC, CTSB, CDC42, APOL1, RPE65, KCNE1, KRAS, FGFR1, VOPP1, CHD4, SLC6A4, PTS, MEN1, CCR4, MMP9, COL6A1, APOE, DICER1, ABCC1, CYP2D6,
CFL1, NPM1, CST3, NPPA, SRPK1, TNNT2, SRSF2, AGO1, KIF6, F10, DHX9, MMP1, HSPA5, CHM, CD38, MKI67, CD34, GNL3, TERT, TKFC, APP, CHI3L1, CD52, EWSR1, HES7,
PKM, FLT3, KLK3, MMP2, H2AX, PECAM1, MRE11, ADRB1, SEMA3A, APOBEC3G, SH3BP1, COMT, RPL10, EPAS1, CXCL10, ABCB1, KIFC3, PLAUR, FABP3, ABCC6, CDKN2A, PLA2G2A, CYP3A4, VHL, KDM4A,
AGO2, MTOR, KCNQ1, CHST1, HBB, SUCNR1, PRL

Set: guide
